retinoic acid-responsive element binding
Homo sapiens, Gene Ontology annotations

Binding to a retinoic acid-responsive element, a variable direct repeat of the sequence PuGGTCA spaced by five nucleotides (DR5) found in the promoters of retinoic acid-responsive genes, to which retinoic acid receptors bind.

Identifier: GO:0044323
Synonyms: RARE binding
Parent terms: is a RNA polymerase II cis-regulatory region sequence-specific DNA binding
Aspect: molecular function
Evidence codes: IBA biological aspect of ancestor; IDA direct assay; IEA electronic annotation; IPI physical interaction; NAS non-traceable author statement

Genes annotated directly (7):
- MYT1L (myelin transcription factor 1 like): enables, IEA
- RARA (retinoic acid receptor alpha): enables, IDA PMID:19917671
- RXRA (retinoid X receptor alpha): enables, IDA PMID:19917671; IDA (part of cellular response to cholesterol; part of positive regulation of transcription by RNA polymerase II) PMID:25592151; IBA
- ZNF536 (zinc finger protein 536): enables, IEA
- NR2F1 (nuclear receptor subfamily 2 group F member 1): enables, IEA
- RXRB (retinoid X receptor beta): enables, IBA
- RXRG (retinoid X receptor gamma): enables, IBA

Complexes and other annotated entities (11):
- RXRalpha-TRalpha nuclear hormone receptor complex: enables, IDA PMID:1310350
- RXRalpha-NCOA2 activated retinoic acid receptor complex: enables, NAS PMID:19917671
- RXRalpha-RARalpha-NCOA2 retinoic acid receptor complex: enables, NAS PMID:9430642
- RXRbeta-LXRbeta nuclear hormone receptor complex: enables, NAS PMID:25271621
- RXRalpha-RARalpha retinoic acid receptor complex: enables, IDA PMID:10698945
- RXRalpha-NCOA1 activated retinoic acid receptor complex: enables, NAS PMID:19917671
- RXRalpha-LXRalpha nuclear hormone receptor complex: enables, IPI PMID:7744246
- RARalpha-NCOA1 activated retinoic acid receptor complex: enables, NAS PMID:19917671
- RXRalpha-RXRalpha retinoic acid receptor complex: enables, IPI PMID:10669605
- RARalpha-NCOA2 activated retinoic acid receptor complex: enables, NAS PMID:19917671
- RXRalpha-TRbeta nuclear hormone receptor complex: enables, IPI PMID:7746322
